microRNA set: DGKH
Species: Homo sapiens
Database: miEAA, NPInter mature

microRNAs (67):
- hsa-miR-182-3p
- hsa-miR-891a-5p
- hsa-miR-301a-3p
- hsa-miR-424-3p
- hsa-miR-223-3p
- hsa-miR-338-3p
- hsa-miR-1281
- hsa-miR-576-3p
- hsa-miR-193b-3p
- hsa-miR-516a-3p
- hsa-miR-29a-3p
- hsa-miR-4295
- hsa-miR-301b-3p
- hsa-miR-766-3p
- hsa-miR-193a-3p
- hsa-miR-29b-2-5p
- hsa-miR-15a-3p
- hsa-miR-875-3p
- hsa-miR-362-3p
- hsa-miR-15b-3p
- hsa-miR-3125
- hsa-miR-206
- hsa-miR-4268
- hsa-miR-1470
- hsa-miR-125a-3p
- hsa-miR-1228-3p
- hsa-miR-320e
- hsa-miR-4266
- hsa-miR-141-3p
- hsa-miR-516b-3p
- hsa-miR-1915-3p
- hsa-miR-3169
- hsa-miR-4318
- hsa-miR-877-3p
- hsa-miR-661
- hsa-miR-515-3p
- hsa-miR-3065-3p
- hsa-miR-942-5p
- hsa-miR-423-3p
- hsa-miR-519e-3p
- hsa-miR-33b-3p
- hsa-miR-593-3p
- hsa-miR-500b-5p
- hsa-miR-1260b
- hsa-miR-302f
- hsa-miR-4308
- hsa-miR-3182
- hsa-miR-4326
- hsa-miR-2115-3p
- hsa-miR-2117
- hsa-miR-19a-3p
- hsa-miR-3117-3p
- hsa-miR-500a-3p
- hsa-miR-497-3p
- hsa-miR-1260a
- hsa-miR-454-3p
- hsa-miR-1250-5p
- hsa-miR-3149
- hsa-miR-1-3p
- hsa-miR-532-3p
- hsa-miR-3128
- hsa-miR-613
- hsa-miR-1236-3p
- hsa-miR-767-3p
- hsa-miR-29c-3p
- hsa-miR-1299
- hsa-miR-4254
